19802007-SuppTable2
Homo sapiens, Harmonizome dataset GeneSigDB Published Gene Signatures

Study: PMID:19802007
Link: http://genesigdb.org/genesigdb/signaturedetail.jsp?signatureId=19802007-SuppTable2
Set type: PubMedID
Association: gene-PubMedID associations by PubMedID of publication reporting gene signature
Measurement: association by data aggregation

Genes (68):
- BMP1 (bone morphogenetic protein 1)
- BMP2 (bone morphogenetic protein 2)
- BMP4 (bone morphogenetic protein 4)
- BMP5 (bone morphogenetic protein 5)
- BMP6 (bone morphogenetic protein 6)
- BMP7 (bone morphogenetic protein 7)
- CSF1 (colony stimulating factor 1)
- CXCL8 (C-X-C motif chemokine ligand 8)
- FAM3B (FAM3 metabolism regulating signaling molecule B)
- FASLG (Fas ligand)
- GDF10 (growth differentiation factor 10)
- GDF2 (growth differentiation factor 2)
- GDF3 (growth differentiation factor 3)
- GDF5 (growth differentiation factor 5)
- GDF9 (growth differentiation factor 9)
- HPRT1 (hypoxanthine phosphoribosyltransferase 1)
- IFNA1 (interferon alpha 1)
- IFNA2 (interferon alpha 2)
- IFNA4 (interferon alpha 4)
- IFNA8 (interferon alpha 8)
- IFNB1 (interferon beta 1)
- IFNG (interferon gamma)
- IFNK (interferon kappa)
- IL10 (interleukin 10)
- IL11 (interleukin 11)
- IL12A (interleukin 12A)
- IL12B (interleukin 12B)
- IL13 (interleukin 13)
- IL15 (interleukin 15)
- IL17A (interleukin 17A)
- IL17B (interleukin 17B)
- IL17C (interleukin 17C)
- IL18 (interleukin 18)
- IL1A (interleukin 1 alpha)
- IL1B (interleukin 1 beta)
- IL2 (interleukin 2)
- IL20 (interleukin 20)
- IL22 (interleukin 22)
- IL25 (interleukin 25)
- IL3 (interleukin 3)
- IL36A (interleukin 36 alpha)
- IL36B (interleukin 36 beta)
- IL36G (interleukin 36 gamma)
- IL36RN (interleukin 36 receptor antagonist)
- IL37 (interleukin 37)
- IL38 (interleukin 38)
- IL5 (interleukin 5)
- IL7 (interleukin 7)
- INHA (inhibin subunit alpha)
- INHBA (inhibin subunit beta A)
- LEFTY2 (left-right determination factor 2)
- LTA (lymphotoxin alpha)
- MSTN (myostatin)
- NODAL (nodal growth differentiation factor)
- TGFA (transforming growth factor alpha)
- TGFB1 (transforming growth factor beta 1)
- TGFB2 (transforming growth factor beta 2)
- TGFB3 (transforming growth factor beta 3)
- TNF (tumor necrosis factor)
- TNFRSF11B (TNF receptor superfamily member 11b)
- TNFSF10 (TNF superfamily member 10)
- TNFSF11 (TNF superfamily member 11)
- TNFSF13 (TNF superfamily member 13)
- TNFSF13B (TNF superfamily member 13b)
- TNFSF14 (TNF superfamily member 14)
- TNFSF4 (TNF superfamily member 4)
- TXLNA (taxilin alpha)
- VEGFD (vascular endothelial growth factor D)
